Organism: Drosophila melanogaster
Source: FlyEnrichr library GO Biological Process 2018
Set type: genes annotated to a Gene Ontology biological process

Genes (16):
- Bdp1 (B double prime 1)
- M1BP (Motif 1 Binding Protein)
- MED6 (Mediator complex subunit 6)
- mia (meiosis I arrest)
- Taf1 (TBP-associated factor 1)
- Taf11 (TBP-associated factor 11)
- Taf12 (TBP-associated factor 12)
- TAF1B (TATA box-binding protein-associated factor RNA polymerase I subunit B)
- Taf2 (TBP-associated factor 2)
- Taf6 (TBP-associated factor 6)
- Taf7 (TBP-associated factor 7)
- Tbp (TATA binding protein)
- TfIIA-S (Transcription-factor-IIA-S)
- TfIIA-S-2 (TfIIA-S-2)
- Trf (TBP-related factor)
- Trf2 (TATA box binding protein-related factor 2)

Set: DNA-templated transcriptional preinitiation complex assembly (GO:0070897)
